Organism: Homo sapiens
Source: miEAA, NPInter precursor

microRNAs (3):
- hsa-mir-320a
- hsa-mir-101-1
- hsa-mir-99a

microRNA set: COX-2
